Organism: Mus musculus
Source: Alliance of Genome Resources disease annotations
Evidence codes: IEA electronic annotation; TAS traceable author statement

Associated genes (3):
- Tcf4 (transcription factor 4): implicated, TAS (Tcf4<em1Bdph>) PMID:29222403; TAS (Tcf4<tm1Hmb>) PMID:29222403; TAS (Tcf4<em2Bdph>) PMID:29222403; 2 more | implicated via orthology, IEA based on TCF4 (Hsa), da (Dme), tcf4 (Dre)
- Tcf3 (transcription factor 3): implicated via orthology, IEA based on da (Dme)
- Tcf12 (transcription factor 12): implicated via orthology, IEA based on da (Dme)

Further genes annotated to more specific terms (2):
Cntnap2, Nrxn1

Disease: Pitt-Hopkins syndrome
A syndrome characterized by intellectual disability and developmental delay, breathing problems, recurrent seizures, and distinctive facial features and that has material basis in heterozygous de novo mutations in the TCF4 gene in chromosome 18q21.
Identifier: DOID:0060488
Synonyms: PTHS; severe epileptic encephalopathy, with autonomic dysfunction; syndromal mental retardation, with intermittent hyperventilation
Parent terms: is a autosomal dominant disease; is a intellectual disability; is a epilepsy; is a syndrome; is a Hyperventilation
Child terms with annotated genes: cortical dysplasia-focal epilepsy syndrome (1); Pitt-Hopkins-like syndrome 2 (1)
